GO term: carbohydrate derivative biosynthetic process
Species: Schizosaccharomyces pombe
Database: Gene Ontology annotations
Description: The chemical reactions and pathways resulting in the formation of carbohydrate derivative.
Identifier: GO:1901137
Synonyms: carbohydrate derivative anabolism; carbohydrate derivative biosynthesis; carbohydrate derivative formation; carbohydrate derivative synthesis
Parent terms: is a biosynthetic process; is a carbohydrate derivative metabolic process
Child terms with annotated genes: aminoglycan biosynthetic process (2); dolichol-linked oligosaccharide biosynthetic process (19); glycoprotein biosynthetic process (61); nucleotide-sugar biosynthetic process (12); glycolipid biosynthetic process (41); glyceraldehyde-3-phosphate biosynthetic process (1); amino sugar biosynthetic process (6); deoxyribose phosphate biosynthetic process (7); ribose phosphate biosynthetic process (54); glycosyl compound biosynthetic process (15)
Aspect: biological process
Evidence codes: IEA electronic annotation

Genes annotated directly: involved in, IEA (6):
ado1, dpm1, gpi12, och1, SPOM_SPAC1296.01C, SPOM_SPAC13C5.05C

Further genes annotated to more specific terms (176):
ada1, ade1, ade10, ade2, ade3, ade4, ade5, ade6, ade7, ade8, adk1, alg1, alg10, alg11, alg12, alg13, alg14, alg2, alg3, alg5, alg6, alg8, alg9, anp1, apt1,
arv1, atp1, atp14, atp15, atp16, atp17, atp18, atp19, atp2, atp20, atp3, atp4, atp5, atp6, atp7, atp8, atp9, aur1, cdc22, cdd1, chs1, cts1, cwh43, cyr1, dcd1,
dfg10, dpm2, dpm3, dut1, eos1, fmn1, gaa1, gab1, gal10, gal7, gbs1, gda1, gfa1, gls1, gls2, gma12, gmh1, gmh2, gmh3, gmh4, gmh5, gmh6, gna1, gpi1, gpi10,
gpi13, gpi14, gpi15, gpi16, gpi17, gpi18, gpi2, gpi3, gpi7, gpi8, gpt1, gpt2, gua1, gua2, guk1, gup1, gwt1, hal3, hpt1, imt1, imt2, imt3, inh1, isn1, its8,
kei1, mnn9, mpg1, mpg2, mpi1, mug84, ndk1, nus1, ogm1, ogm2, ogm4, omh1, omh2, omh3, omh4, omh5, omh6, ost1, ost2, ost3, ost4, ost5, otg1, otg2, otg3,
pbn1, pdf1, pga1, pga3, pgm2, pmm1, ppm2, prs5, pud1, pvg2, pvg3, qng1, rer2, rft1, scs7, sec59, smp3, spd1, SPOM_SPAC11E3.10, SPOM_SPAC1B3.01C, SPOM_SPAC227.19C, SPOM_SPAC4A8.14, SPOM_SPAC630.12, SPOM_SPCC1020.07, SPOM_SPCC1450.15,
SPOM_SPCC1620.06C, SPOM_SPCC965.14C, stt3, suc22, sur2, swp1, ted1, tim11, tmp1, tpi1, trm12, tyw1, tyw3, uap1, uck2, uge1, ura1, ura2, ura3, ura4, ura5, ura6, urg2, urk1, wbp1,
yfh7
